Organism: Drosophila melanogaster
Source: Gene Ontology annotations
Aspect: molecular function
Evidence codes: TAS traceable author statement

Genes annotated directly (3):
- Grd (Glycine receptor): enables, TAS PMID:28380364
- SecCl: enables, TAS PMID:28380364
- alka (alkaliphile): enables, TAS PMID:28380364

GO term: glycine-gated chloride ion channel activity
Enables the transmembrane transfer of a chloride ion by a channel that opens when glycine has been bound by the channel complex or one of its constituent parts.
Identifier: GO:0022852
Parent terms: is a chloride channel activity; is a transmitter-gated monoatomic ion channel activity; is a ligand-gated monoatomic anion channel activity
